Organism: Homo sapiens
Source: Enrichr library Jensen DISEASES
Set type: genes associated with a disease
Resource: http://diseases.jensenlab.org/

Genes (17):
CD40LG CD79A CDSN F2 F3 HSA-MIR-597-5P ITGA2 ITGA2B ITGB3 MPL MPO POU2F3 PRTN3 SERPINC1 THPO TRIM21 VWF

Gene list: Purpura
